histone H4K16ac reader activity
Xenopus tropicalis, Gene Ontology annotations

A histone reader that recognizes a histone H4 acetylated at lysine 16.

Identifier: GO:0140046
Parent terms: is a histone H4 reader activity
Aspect: molecular function
Evidence codes: IBA biological aspect of ancestor

Genes annotated directly (1):
- msl3 (MSL complex subunit 3): enables, IBA
